# oculocutaneous albinism type 3

Organism: Homo sapiens
Source: GenCC gene-disease validity submissions

Genes (1):
- TYRP1 (tyrosinase related protein 1): strong (autosomal recessive, Labcorp Genetics (formerly Invitae)) PMID:8651291 PMID:9345097; supportive (autosomal recessive, Orphanet); definitive (autosomal recessive, G2P) PMID:8651291 PMID:9345097; strong (autosomal recessive, PanelApp Australia) PMID:9345097

Identifier: MONDO:0008747
